Organism: Rattus norvegicus
Source: Rat Genome Database disease ontology annotations
Evidence codes: ISO sequence orthology

Genes annotated directly (1):
- Hars1 (histidyl-tRNA synthetase 1): ISO from OMIM; ISO from ClinVar PMID:25741868

Disease: Charcot-Marie-Tooth disease, axonal type 2W
A Charcot-Marie-Tooth disease type 2 that has material basis in heterozygous mutation in the HARS gene on chromosome 5q31.
Identifier: DOID:0110162
Synonyms: AUTOSOMAL DOMINANT CHARCOT-MARIE-TOOTH DISEASE TYPE 2W; CHARCOT-MARIE-TOOTH DISEASE, AXONAL, AUTOSOMAL DOMINANT, TYPE 2W; Charcot-Marie-Tooth disease type 2W; Charcot-Marie-Tooth neuropathy, type 2W; CMT2W
Parent terms: is a Charcot-Marie-Tooth disease type 2; is a autosomal dominant disease
